Organism: Mus musculus
Source: miEAA, GO Annotations indirect mature

microRNAs (12):
- mmu-miR-148a-3p
- mmu-miR-146a-5p
- mmu-miR-344e-3p
- mmu-miR-340-5p
- mmu-miR-344d-3p
- mmu-miR-141-3p
- mmu-miR-19b-3p
- mmu-miR-15a-5p
- mmu-miR-3470b
- mmu-miR-200a-3p
- mmu-miR-410-3p
- mmu-miR-98-5p

microRNA set: ubiquitin-dependent SMAD protein catabolic process (GO:0030579)
